Organism: Homo sapiens
Source: Harmonizome dataset NURSA Protein Complexes
Set type: protein complex
Association: protein-protein complex associations by identification of protein in complex recovered using IP-MS
Measurement: protein complex by immuno-precipitation followed by mass spectrometry

Genes (347):
HSP90AB1 TUBA1C HK2 FUBP1 ACTG1 GANAB FANCI NUP155 DHX15 ACTC1 POLR1C PPP1CB RBM3 AFF4 NUDT21 TOP2A RACGAP1 RUVBL1 SUGT1 ANXA5 RPLP2 PLA2G4A DIP2B SF3A1 NPLOC4
HDAC2 ADAM17 RANBP2 XRCC6 CDV3 P4HB EEF1A2 RPS17 NUMA1 NME1 DDX46 NAP1L1 DIAPH2 MPLKIP UGDH PFN1 POLR2A MINK1 USP48 TRIM28 TARDBP TXN RPL21 BCAS2 ENO1
MTHFD1 USP14 TCOF1 PDHX HMGB1 RPA1 ANP32A PDIA3 HTT MATR3 ARHGEF2 CPSF7 H2BC17 PPIB UBA52 AHNAK FASN NARF GCLM SNW1 MAP1A POU2F1 NHERF2 CSTB HMGA1
HNRNPA1 ELAVL1 CYCS ANLN CACYBP ALPI PSAT1 TUBB2A MDH2 NTPCR EIF4B USO1 PRKDC TUBA1B FLNA NUDC EFHD2 PDLIM1 MYO1E CAMK2B TUBA3E HSP90B1 SNRNP200 SEC24C EEF2
ATRX RBBP7 TUBB HNRNPA2B1 CDC73 TP53BP1 GDA PLOD1 KIF23 CAST GTF3C2 CLASP1 HNRNPUL2 DIAPH1 WDR19 PPP1CA EIF4A3 MTOR ZNF598 TES LRRFIP1 ABCE1 DLST KIF11 HSP90AA1
PPIL2 CSTF2 DAZAP1 PTBP1 PHAX AP1M1 DYNC1LI2 AP3D1 ACTR1A ARHGAP17 REPIN1 NDRG1 HSPA2 RPS23 HSPA8 SET LGALS3 COPZ1 ILF3 ELOC LARS1 PSMD2 DDX39A DNM2 HLTF
RECQL RPL11 MAP4 RPS16 SEPTIN2 PGM1 ACTN4 UBA1 SF3B3 ERP29 RFC2 WDR77 PLIN3 TAGLN2 RPL18 PAK3 CDC5L TUBB4B SORBS2 ARID1A DNTTIP1 ATP6V1A PCSK9 WRNIP1 NPM1
TXNDC17 RBM25 CLTCL1 ZNF687 HSPA9 PFKL ACTG2 VCP MYH9 TK1 MIDEAS ECPAS DDX5 RFC5 CAPN2 RIF1 HDAC1 H2BC10 RAVER1 GARS1 WBP11 KIF5B CIAPIN1 RAN RAD23B
HNRNPK KDM3A RPL31 NCAPD3 TPT1 S100A9 SUB1 RPL23 EIF3D PPA1 EXOSC10 COPB2 HSPH1 SSBP3 SAFB ATIC LUC7L RBM39 VIM PSPC1 TXNRD1 PRPF38B SPEN HNRNPA3 EIF4G2
PHF8 API5 DDX17 STAT5A MARK2 CLTC PARP1 SNRPD3 MESD DLAT EIF4H ASS1 HSPA5 TBL3 HNRNPU TKT GCN1 CNOT6L PSMD13 HSPA6 CAND1 NCKAP1 WDR82 SPAG9 PRMT5
SMN1 PQBP1 ACLY KIAA1143 RPL6 FLNB NACA UPF1 NUP214 PCBP2 SFPQ RPL4 POLR1A CDC23 PRDX1 IRGQ TRIM21 TUBB6 AP1G1 CACNB3 PGD IMPDH2 U2AF2 DARS1 INTS7
MKI67 SPTBN1 TENT2 TRMT6 RFC4 RIOK1 SARNP LMNA TPI1 WAC PCNA HUWE1 CCHCR1 H1-3 PDCD6IP XRCC5 ZYX WDR24 MIOS ACTB EIF5AL1 MCM4 ANXA4 ZC3H18 RPSA
RPS27A CTNND1 EIF3A RBP7 RUVBL2 NHERF1 AKR1C3 MSH6 LPCAT1 GTF2I MTA2 LRRC56 GAPDH MAD1L1 COPA KARS1 SUPT5H HNRNPL CLNS1A EIF2A YWHAE C4B SRPK1 HSPA1B GTF2F1
OGDH DSP RGS5 WDR70 H2AC7 QDPR MYBBP1A UTP25 EPRS1 TPD52L2 DOCK7 LOC100130283 TBL1XR1 KHSRP RFC1 ARFGAP1 LMO7 PDIA6 MED15 EEF1A1 THOC2 PRP4K

Gene list: BL6690 (KDM5D)
